GO term: positive regulation of neutrophil extravasation
Species: Canis lupus familiaris
Database: Gene Ontology annotations
Description: Any process that activates or increases the frequency, rate or extent of neutrophil extravasation.
Identifier: GO:2000391
Parent terms: is a positive regulation of cellular extravasation; is a positive regulation of neutrophil migration; is a regulation of neutrophil extravasation
Regulates: positively regulates neutrophil extravasation
Aspect: biological process
Evidence codes: IBA biological aspect of ancestor; IEA electronic annotation

Genes annotated directly: involved in, IBA; IEA (4):
LOC119868795, A0A8I3S9C7, CD99, XG
